Organism: Homo sapiens
Source: TFLink, small- and large-scale evidence (part 1 of 2)

Targets (4513):
AAAS, AAGAB, AAK1, AAR2, AARS1, AARS2, AARSD1, AASDH, AATF, ABCA2, ABCB10, ABCB8, ABCC11, ABCC2, ABCC3, ABCC5, ABCD3, ABCD4, ABCE1, ABCF2, ABCF3, ABHD10, ABHD13, ABHD14A-ACY1, ABHD14B,
ABHD3, ABHD5, ABI1, ABR, ABRAXAS2, ABT1, ACAA2, ACAD10, ACAD8, ACAD9, ACADM, ACAT2, ACBD4, ACBD5, ACBD6, ACD, ACIN1, ACLY, ACOT13, ACOX1, ACP1, ACP2, ACP6, ACSL1, ACSS2,
ACTB, ACTL6A, ACTN1, ACTR1A, ACTR1B, ACTR2, ACTR6, ACTR8, ACY1, ADAM10, ADAP1, ADAP2, ADAR, ADAT1, ADAT2, ADCY3, ADCY7, ADD3, ADGRE5, ADGRF3, ADGRF4, ADGRV1, ADIPOR2, ADO, ADPRHL1,
ADPRM, ADRA1A, ADRM1, ADSL, ADSS2, AEBP2, AFF1, AFG2A, AFG2B, AFTPH, AGA, AGFG2, AGGF1, AGPAT1, AGPS, AHCY, AHCYL1, AHCYL2, AHNAK, AHRR, AHSA1, AHSA2P, AIG1, AIMP1, AIMP2,
AIRIM, AJUBA, AK2, AK6, AK9, AKAP10, AKAP3, AKAP8, AKIP1, AKIRIN2, AKT1, AKT2, AKTIP, ALAD, ALAS1, ALDH18A1, ALDH1A2, ALDH3A1, ALDH4A1, ALDOA, ALG1, ALG10, ALG10B, ALG13, ALG14,
ALG2, ALG5, ALG8, ALKBH1, ALKBH2, ALKBH3, ALKBH5, ALKBH6, ALKBH7, ALKBH8, ALS2, AMBRA1, AMDHD1, AMER1, AMN, AMN1, AMOTL2, ANAPC10, ANAPC13, ANAPC2, ANAPC5, ANGEL2, ANKAR, ANKFY1, ANKIB1,
ANKMY2, ANKRA2, ANKRD11, ANKRD12, ANKRD13A, ANKRD13C, ANKRD17, ANKRD24, ANKRD40CL, ANKRD42, ANKRD49, ANKRD54, ANKS3, ANKZF1, ANP32E, ANXA2, ANXA4, AP1AR, AP1G1, AP1G2, AP1M1, AP2A1, AP2M1, AP2S1, AP3S1,
AP3S2, AP4E1, AP4M1, AP5M1, AP5Z1, APBA3, APBB3, APEH, APEX1, APH1A, API5, APIP, APLF, APOLD1, APPBP2, APTX, AQR, ARAP1, ARB2A, ARCN1, AREL1, ARF4, ARF5, ARFGAP3, ARFGEF2,
ARFIP1, ARFIP2, ARHGAP1, ARHGAP11A, ARHGAP11B, ARHGAP12, ARHGAP18, ARHGAP19, ARHGAP26, ARHGAP32, ARHGAP5, ARHGEF1, ARHGEF37, ARHGEF38, ARHGEF9, ARID1A, ARID2, ARID3B, ARID4A, ARK2N, ARL13B, ARL15, ARL2BP, ARL3, ARL5B,
ARL6, ARMC1, ARMC10, ARMC2, ARMC5, ARMC8, ARMH1, ARMH3, ARMH4, ARNT, ARPC1A, ARPC3, ARPC4, ARPC4-TTLL3, ARPC5L, ARPP19, ARRDC1, ARSK, ARV1, ASAH1, ASAH2B, ASB3, ASB8, ASCC1, ASCC3,
ASF1A, ASF1B, ASH1L, ASH2L, ASMTL, ASNS, ASTE1, ASXL1, ATAD2, ATAD3A, ATAD5, ATAT1, ATF1, ATF2, ATF4, ATF5, ATF6, ATF7, ATF7-NPFF, ATF7IP, ATG101, ATG12, ATG14, ATG16L1, ATG2A,
ATG4A, ATG4C, ATG5, ATG7, ATG9A, ATN1, ATP10B, ATP10D, ATP13A1, ATP13A4, ATP2B4, ATP2C1, ATP5F1A, ATP5F1B, ATP5F1C, ATP5F1D, ATP5MC2, ATP5MC3, ATP5MF, ATP5MF-PTCD1, ATP5MJ, ATP5PF, ATP5PO, ATP6AP1L, ATP6AP2,
ATP6V0B, ATP6V0D1, ATP6V1C1, ATP6V1E1, ATP6V1G1, ATP6V1G2, ATP6V1G2-DDX39B, ATP6V1H, ATP8A1, ATPAF2, ATPSCKMT, ATR, ATRAID, ATXN2L, ATXN7L1, ATXN7L3, AUP1, AURKA, AURKAIP1, AVL9, AXDND1, AZIN1, B3GALNT2, B3GAT3, B3GNT3,
B4GALT1, B4GALT3, B4GALT7, B4GAT1, B9D1, BABAM1, BABAM2, BACE1, BAG4, BAHCC1, BANF1, BANP, BAP18, BAX, BAZ1B, BAZ2A, BAZ2B, BBOF1, BBS1, BBS4, BBS7, BBS9, BBX, BCAR3, BCAS2,
BCCIP, BCDIN3D, BCKDHA, BCKDHB, BCL2L12, BCL2L13, BCL2L2, BCL6, BCL9, BCL9L, BCORL1, BDH2, BDP1, BECN1, BEGAIN, BET1, BFAR, BHLHE40, BICRAL, BIN1, BIN3, BIRC2, BIRC5, BIVM, BLM,
BLOC1S2, BLOC1S3, BLOC1S5, BLOC1S5-TXNDC5, BLVRB, BLZF1, BMF, BMS1, BOD1, BOD1L1, BOLA1, BORA, BORCS5, BORCS7, BORCS7-ASMT, BPGM, BPNT1, BRAF, BRAP, BRAT1, BRCA2, BRD2, BRD3, BRD8, BRF2,
BRI3, BRK1, BRMS1, BRPF1, BRWD1, BSCL2, BTAF1, BTD, BTF3, BTRC, BUB1B, BUB3, BUD23, BUD31, BZW1, BZW2, C11orf65, C11orf71, C12orf43, C12orf76, C14orf93, C15orf40, C15orf61, C15orf62, C17orf100,
C17orf58, C17orf75, C18orf32, C19orf25, C19orf44, C19orf47, C19orf53, C1D, C1orf174, C1orf21, C1orf226, C1orf35, C1orf74, C1QTNF6, C22orf23, C22orf46P, C2CD2L, C2CD3, C2CD5, C2orf42, C2orf92, C3orf38, C3orf52, C4orf36, C4orf46,
C5orf15, C5orf52, C6orf120, C6orf52, C6orf62, C6orf89, C7orf25, C8orf44, C9orf43, C9orf72, CAAP1, CAB39L, CACNA2D4, CACTIN, CACUL1, CACYBP, CAGE1, CALCOCO1, CALCOCO2, CALM1, CALM2, CALM3, CALML4, CALR3, CALU,
CAMKMT, CAMLG, CAND1, CANX, CAPG, CAPN10, CAPN8, CAPRIN2, CAPS2, CARD8, CARF, CARNMT1, CARS2, CASC3, CASD1, CASP2, CASP9, CATSPERD, CATSPERG, CAV1, CAV2, CBFB, CBR4, CBX8, CBY1,
CCAR1, CCAR2, CCDC102B, CCDC107, CCDC117, CCDC12, CCDC121, CCDC124, CCDC134, CCDC138, CCDC14, CCDC142, CCDC146, CCDC15, CCDC150, CCDC159, CCDC163, CCDC167, CCDC174, CCDC18, CCDC186, CCDC191, CCDC192, CCDC25, CCDC28A,
CCDC28A-AS1, CCDC30, CCDC38, CCDC47, CCDC51, CCDC59, CCDC61, CCDC66, CCDC77, CCDC82, CCDC86, CCDC87, CCDC88A, CCDC88C, CCDC9, CCDC91, CCDC97, CCDC9B, CCM2, CCN1, CCNA2, CCNB1, CCNC, CCND1, CCND3,
CCNDBP1, CCNG1, CCNG2, CCNH, CCNI, CCNK, CCNT1, CCNT2, CCP110, CCS, CCT2, CCT3, CCT4, CCT5, CCT6A, CCT6B, CCZ1B, CD2BP2, CD320, CD55, CDC123, CDC14B, CDC20, CDC25A, CDC26,
CDC37, CDC37L1, CDC42, CDC42SE1, CDC45, CDC50A, CDC6, CDCA2, CDCA3, CDCA5, CDHR3, CDIN1, CDIPT, CDK11A, CDK12, CDK13, CDK16, CDK17, CDK19, CDK5, CDK5RAP1, CDK5RAP2, CDK5RAP3, CDK6, CDK7,
CDK8, CDKAL1, CDKL3, CDKN2A, CDKN2AIP, CDKN2C, CDKN2D, CDNF, CDON, CDR2, CDS2, CDV3, CEACAM7, CELSR3, CENPE, CENPH, CENPK, CENPL, CENPM, CENPO, CENPP, CENPQ, CENPT, CENPU, CENPX,
CEP104, CEP128, CEP162, CEP164, CEP170, CEP192, CEP250, CEP290, CEP41, CEP44, CEP57L1, CEP63, CEP70, CEP76, CEP78, CEP83, CEP95, CEPT1, CERK, CETN2, CETN3, CFAP119, CFAP20, CFAP298, CFAP298-TCP10L,
CFAP36, CFAP410, CFAP52, CFAP57, CFAP61, CFAP68, CFAP70, CFAP74, CFAP96, CFAP99, CFDP1, CFL1, CGGBP1, CHAC1, CHCHD1, CHCHD3, CHCHD4, CHCHD5, CHCHD6, CHD1, CHD2, CHD3, CHD8, CHEK1, CHFR,
CHIC1, CHLSN, CHM, CHMP1B, CHMP2A, CHMP3, CHMP4A, CHMP4B, CHMP7, CHORDC1, CHPF2, CHRNB1, CHTOP, CHURC1, CHURC1-FNTB, CIAO1, CIAO2A, CIP2A, CIRBP, CIRSR, CKS1B, CKS2, CLCF1, CLCN3, CLCN6,
CLDN2, CLDN4, CLDND1, CLEC16A, CLHC1, CLIC1, CLK1, CLK2, CLN3, CLNS1A, CLP1, CLPB, CLPP, CLPTM1, CLPX, CLRN3, CLSTN1, CLTA, CLUH, CMC1, CMPK1, CMSS1, CNDP2, CNEP1R1, CNIH4,
CNNM2, CNOT10, CNOT12, CNOT2, CNOT4, CNOT6, CNOT7, CNOT8, CNPY2, CNTD1, CNTRL, CNTROB, COA1, COA3, COA4, COA5, COA6, COG1, COG2, COG3, COG5, COG6, COG8, COIL, COL4A2,
COMMD1, COMMD10, COMMD3, COMMD4, COMMD6, COMMD9, COP1, COPA, COPE, COPG1, COPS3, COPS4, COPS5, COPS7A, COPS7B, COPS8, COPZ1, COQ10A, COQ4, COQ8B, CORO1C, CORO7, COX10, COX11, COX14,
COX15, COX16, COX18, COX6A1, COX6B1, COX6B2, COX6C, COX7A2, COX7C, COXFA4, CPEB3, CPEB4, CPNE1, CPNE8, CPOX, CPSF2, CPSF3, CPSF4, CPVL, CRACR2B, CRADD, CRAMP1, CRAT, CRB3, CREB3,
CREB3L4, CREBL2, CREBRF, CRIPT, CRNKL1, CRTC2, CRYBG1, CRYBG2, CRYZ, CS, CSAD, CSNK1A1, CSNK1G1, CSNK1G3, CSNK2A1, CSPP1, CSRNP2, CSTF1, CSTF2T, CSTF3, CTDNEP1, CTDP1, CTDSP2, CTDSPL2, CTNNBL1,
CTNS, CTR9, CTSC, CTU1, CUEDC2, CUL2, CUL3, CUL5, CUL7, CUTC, CWC15, CWC22, CWC25, CWC27, CWF19L1, CWF19L2, CXCL3, CXXC1, CYB561D2, CYB5B, CYB5D2, CYB5R4, CYCS, CYLD, CYP2R1,
CYP39A1, CYP4F12, CYP51A1, CYREN, CYTIP, CZIB, DAB2IP, DAD1, DALRD3, DAP3, DARS1, DARS2, DAXX, DAZAP2, DBF4, DBF4B, DBP, DCAF1, DCAF12, DCAF13, DCAF16, DCAF17, DCAF6, DCAF7, DCAF8,
DCAKD, DCBLD1, DCP1A, DCP1B, DCTN2, DCTN3, DCTN5, DCUN1D3, DCUN1D4, DCUN1D5, DDA1, DDB2, DDIT3, DDOST, DDX17, DDX18, DDX19A, DDX19B, DDX21, DDX23, DDX27, DDX39A, DDX3X, DDX3Y, DDX42,
DDX46, DDX47, DDX49, DDX5, DDX52, DDX54, DDX59, DDX60L, DECR1, DEDD2, DELE1, DENND2B, DENND4A, DENR, DEPDC4, DEPDC5, DEPTOR, DESI1, DESI2, DET1, DFFA, DFFB, DGCR8, DGKA, DGKE,
DGKH, DGLUCY, DGUOK, DHDDS, DHODH, DHPS, DHRS1, DHTKD1, DHX33, DHX38, DHX40, DHX57, DHX8, DIABLO, DIAPH3, DIDO1, DIMT1, DIP2C-AS1, DIPK2A, DIS3, DKK1, DLAT, DLG2, DLL4, DMAC2,
DMAP1, DMTF1, DMXL1, DMXL2, DNAAF10, DNAAF19, DNAAF4, DNAAF8, DNAH2, DNAH6, DNAI4, DNAI7, DNAJA1, DNAJA3, DNAJB11, DNAJB12, DNAJB4, DNAJC11, DNAJC14, DNAJC16, DNAJC17, DNAJC18, DNAJC19, DNAJC2, DNAJC21,
DNAJC24, DNAJC25, DNAJC25-GNG10, DNAJC27, DNAJC28, DNAJC30, DNAJC7, DNAJC8, DNASE2, DNM1L, DNM2, DNMBP, DNTTIP1, DOC2A, DOCK4, DOHH, DPAGT1, DPCD, DPF2, DPH1, DPH2, DPH3, DPH5, DPM1, DPM2,
DPM3, DPP3, DPP8, DPP9, DPY19L4, DPY30, DR1, DRAM2, DRC4, DRG1, DRG2, DSE, DST, DSTYK, DTD1, DTD2, DTWD1, DTWD2, DUS2, DUS3L, DUS4L, DUSP12, DUSP19, DUSP6, DUT,
DVL2, DYNC1I2, DYNC2I1, DYNC2I2, DYNC2LI1, DYNLRB2, DYNLT2, DYRK4, DZANK1, DZIP3, E2F2, E2F3, E2F7, E4F1, EAPP, EARS2, EBAG9, EBNA1BP2, ECD, ECH1, ECHDC1, ECM2, EDC3, EDEM2, EDEM3,
EED, EEF1AKMT3, EEF1B2, EEF1E1, EEF1E1-BLOC1S5, EEF1G, EEPD1, EFCAB7, EFHB, EFHD1, EFNA1, EFTUD2, EGFR, EHBP1, EHD1, EHD2, EHHADH, EHMT2, EID1, EIF1, EIF1AD, EIF1AY, EIF1B, EIF2A, EIF2AK1,
EIF2AK4, EIF2B1, EIF2B2, EIF2B3, EIF2B4, EIF2D, EIF2S2, EIF2S3, EIF3B, EIF3D, EIF3E, EIF3F, EIF3G, EIF3H, EIF3I, EIF3J, EIF3K, EIF3M, EIF4A3, EIF4B, EIF4E, EIF4EBP3, EIF4ENIF1, EIF5, EIF5A,
EIF5B, EIF6, EIPR1, ELAC2, ELF1, ELF3, ELL, ELOC, ELOVL2, ELP3, ELP5, ELP6, EMC1, EMC3, EMC4, EMC6, EMC7, EMC9, EME1, EMG1, EML6, EMP1, EMSY, ENDOG, ENKUR,
ENOPH1, ENOX2, ENPP3, ENTR1, ENTREP3, ENY2, EOLA1, EOLA2, EPC1, EPC2, EPCAM, EPDR1, EPG5, EPM2A, EPRS1, EPS15, EPS15L1, EPS8, ERAL1, ERAP1, ERBB2, ERBB3, ERCC4, ERCC5, ERCC6L2,
ERFL, ERG28, ERGIC2, ERH, ERI1, ERI2, ERI3, ERLEC1, ERLIN2, ERMARD, ERP29, ERP44, ERVK3-1, ESCO1, ESCO2, ESD, ESF1, ESPL1, ESRP1, ESRRA, ESS2, ESYT1, ESYT2, ETF1, ETFB,
ETFBKMT, ETFDH, ETFRF1, ETS2, ETV2, EVI5, EVI5L, EVPL, EWSR1, EXD2, EXO1, EXOC1, EXOC4, EXOC5, EXOC6B, EXOC8, EXOSC2, EXOSC3, EXOSC4, EXOSC5, EXOSC8, EXOSC9, EXPH5, FAABTP, FAAP100,
FADS2, FAF1, FAHD1, FAHD2A, FAIM, FAM111A, FAM114A2, FAM117A, FAM133B, FAM149B1, FAM156A, FAM168A, FAM185A, FAM187A, FAM193A, FAM193B, FAM216A, FAM220A, FAM222B, FAM227A, FAM227B, FAM228B, FAM234A, FAM32A, FAM47E,
FAM53C, FAM81A, FAM81B, FAM8A1, FAN1, FANCC, FANCD2, FANCI, FANCM, FARS2, FARSA, FASTKD1, FASTKD2, FASTKD3, FASTKD4, FAU, FBXL12, FBXL13, FBXL17, FBXL19, FBXL5, FBXL9P, FBXO15, FBXO22, FBXO24,
FBXO30, FBXO33, FBXO34, FBXO36, FBXO38, FBXO4, FBXO41, FBXO45, FBXO46, FBXO48, FBXO5, FBXO8, FBXO9, FBXW11, FBXW7, FBXW9, FCF1, FCRLB, FCSK, FDPS, FDX2, FDXACB1, FDXR, FEM1A, FEM1B,
FEM1C, FEN1, FER, FERMT1, FERRY3, FGD4, FGD6, FGFR1OP2, FGFR4, FGGY, FHIP1B, FHIP2B, FHIT, FIBP, FIG4, FIGNL1, FIP1L1, FIRRM, FIS1, FITM2, FIZ1, FKBP11, FKBP15, FKBP2, FKBP3,
FKBP4, FKBPL, FKTN, FLAD1, FLCN, FLOT1, FLVCR1, FLYWCH1, FMC1, FMN1, FNBP4, FNIP1, FNTB, FOS, FOSB, FOXA3, FOXD1, FOXJ3, FOXK2, FOXM1, FOXN3, FOXRED1, FRAT1, FRG1, FRK,
FRMD5, FRMD6, FRS2, FSIP1, FTO, FTSJ1, FTSJ3, FUBP1, FUBP3, FUCA2, FUS, FUT4, FUZ, FXR2, FYCO1, FYRD1, FZD1, FZD2, FZD3, FZD9, FZR1, G2E3, G3BP1, G6PC3, G6PD,
GAB1, GABARAP, GABARAPL1, GABPA, GABPB1, GABPB2, GADD45A, GADD45B, GAL3ST1, GALE, GALK2, GALM, GALNT12, GALNT4, GAN, GANAB, GANC, GAPDH, GAR1, GARS1, GART, GAS2L3, GATAD2A, GATB, GATC,
GATM, GBA1, GBA2, GCA, GCC2, GCDH, GCHFR, GCLC, GDAP1, GDAP2, GDF5, GDF9, GEMIN2, GEMIN6, GET3, GFI1B, GFM1, GFM2, GFOD2, GFUS, GGA1, GGA3, GGCT, GGCX, GGH,
GHITM, GID4, GID8, GIGYF2, GIN1, GINS1, GINS3, GIPC1, GIPC2, GIT2, GK5, GLB1L, GLCCI1, GLI1, GLIPR1L2, GLO1, GLOD4, GLRX5, GLS2, GLT8D1, GLT8D2, GLYCTK, GMCL1, GMDS, GMFB,
GMNN, GMPPA, GMPR2, GNAI3, GNAL, GNB1L, GNB2, GNL1, GNL3, GNS, GOLGA3, GOLGA4, GOLGB1, GOLIM4, GOLT1B, GON4L, GON7, GOPC, GORAB, GORASP1, GOSR1, GOSR2, GOT1, GPALPP1, GPAM,
GPAT4, GPATCH2, GPATCH3, GPATCH4, GPATCH8, GPBP1, GPBP1L1, GPHN, GPI, GPKOW, GPN1, GPN2, GPN3, GPNMB, GPR108, GPR137, GPR19, GPR35, GPR39, GPR85, GPRC5A, GPRC5C, GPSM3, GPT2, GPX2,
GRB7, GRK4, GRK6, GRM6, GRPEL1, GRPEL2, GRWD1, GSAP, GSE1, GSK3A, GSPT1, GSS, GSTA4, GSTCD, GSTK1, GSTO2, GSTZ1, GTF2A1, GTF2A2, GTF2B, GTF2F1, GTF2F2, GTF2H1, GTF2H3, GTF2H4,
GTF3C1, GTF3C3, GTF3C5, GTF3C6, GTPBP1, GTPBP10, GTPBP2, GTPBP3, GTPBP4, GUCD1, GUF1, GUK1, GUSB, GYS1, H1-2, H2AC11, H2AC12, H2AC20, H2AC21, H2BC12, H2BC15, H2BC21, H2BC4, H3-3A, H3C1,
H4C1, HACD2, HACL1, HAGH, HARS1, HARS2, HASPIN, HAT1, HAX1, HBP1, HBS1L, HCFC1, HCFC1R1, HCFC2, HDAC2, HDAC4, HDAC6, HDAC8, HDHD5, HDLBP, HEATR1, HEATR5A, HEATR6, HECTD1, HECTD2,
HECTD3, HEG1, HELB, HELQ, HELZ, HEMK1, HEMK2, HEPH, HERC1, HEXIM2, HIBADH, HIBCH, HIF1A, HIF1AN, HIGD2B, HIKESHI, HILPDA, HINT3, HIPK1, HIRIP3, HK1, HM13, HMBOX1, HMBS, HMG20A,
HMG20B, HMGA2, HMGCR, HMGXB3, HMOX2, HNF4A, HNMT, HNRNPA0, HNRNPD, HNRNPDL, HNRNPF, HNRNPL, HNRNPR, HNRNPUL1, HNRNPUL2, HNRNPUL2-BSCL2, HOMER1, HOMER2, HOXA10, HOXA13, HOXA3, HOXA9, HOXC6, HPS4, HPS5,
HRCT1, HRH1, HRK, HS2ST1, HS3ST1, HSBP1, HSD11B1L, HSD17B11, HSD17B12, HSD17B2, HSD17B4, HSDL2, HSP90AB1, HSP90B1, HSPA13, HSPA14, HSPA4L, HSPA9, HSPB6, HSPB9, HSPBP1, HSPD1, HSPE1, HSPE1-MOB4, HSPH1,
HTD2, HTRA2, HUS1, HYAL2, HYAL3, HYCC1, HYCC2, IARS1, IBTK, ICAM3, ICE1, ICE2, ID1, ID2, IDE, IDH1, IDH3B, IDI1, IER2, IER3IP1, IFI27L1, IFNAR1, IFRD1, IFRD2, IFT122,
IFT140, IFT172, IFT20, IFT38, IFT46, IFT52, IFT70A, IFT70B, IFT74, IFT88, IFTAP, IGF2BP3, IGFL2, IK, IKBKG, IL23A, IL32, IL4I1, IL6R, ILF3, ILRUN, IMP3, IMPDH2, ING3, ING4,
INIP, INO80, INO80B, INO80B-WBP1, INO80C, INO80E, INSIG2, INTS12, INTS13, INTS14, INTS2, INTS3, INTS4, INTS8, INTS9, INVS, IP6K2, IPO11, IPO13, IPO4, IPO7, IPO8, IPPK, IQCH, IQCK,
IQGAP2, IQGAP3, IRAK1BP1, IRF2BP1, IRF2BPL, IRF3, IRF6, IRF7, IRF9, IRGQ, ISG20, ISG20L2, ISY1, ITFG2, ITGA3, ITGAE, ITGAV, ITGB1BP1, ITGB3BP, ITGB5, ITPA, ITPKC, ITPR1, ITPRIP, IVD,
IVNS1ABP, JADE1, JAGN1, JARID2, JMJD1C, JMJD6, JOSD2, JRKL, JTB, KANK1, KANSL1, KANSL1L, KANSL2, KANSL3, KARS1, KAT2A, KAT5, KAT7, KATNB1, KATNIP, KBTBD2, KBTBD4, KBTBD6, KBTBD7, KBTBD8,
KCNC3, KCNK1, KCNK6, KCNN4, KCTD10, KCTD14, KCTD16, KCTD21, KCTD5, KCTD7, KCTD9, KDM1A, KDM3A, KDM4B, KDM4C, KDM4D, KDM5A, KDM5C, KDM6B, KDM8, KDSR, KGD4, KHDC4, KIAA0753, KIAA0825,
KIAA1143, KIAA1191, KIAA1328, KIAA1586, KIAA1958, KICS2, KIF11, KIF13B, KIF14, KIF15, KIF18A, KIF20A, KIF20B, KIF2C, KIF9, KIFAP3, KIFBP, KIFC1, KIFC3, KIN, KLC4, KLHDC10, KLHDC3, KLHDC8B, KLHDC9,
KLHL18, KLHL20, KLHL22, KLHL28, KLHL7, KLK10, KMT2B, KNOP1, KNSTRN, KNTC1, KPNA2, KPNA3, KPNA4, KPNB1, KPTN, KRABD3, KREMEN1, KREMEN2, KRIT1, KRR1, KRT15, KRT8, KRT80, KRTCAP2, KTI12,
KTN1, KXD1, KYAT1, KYAT3, L3MBTL2, LACTB, LACTB2, LAMA3, LAMB3, LAMP1, LAMTOR1, LAMTOR2, LAMTOR3, LAMTOR5, LANCL2, LARP1, LARP4, LARP7, LARS1, LARS2, LAS1L, LASP1, LAT, LBHD1, LCLAT1,
LCMT1, LCMT2, LCORL, LDAH, LDHA, LDLR, LEMD2, LEMD3, LENG8, LEO1, LETMD1, LFNG, LGALS4, LGI4, LGR5, LGR6, LIAS, LIAT1, LIG1, LIMA1, LIN37, LIN54, LIN7C, LINC03040, LIPE,
LIPT1, LLPH, LMAN2, LMAN2L, LMBR1, LMBRD1, LMBRD2, LMF2, LMNTD2, LMO7, LMTK3, LNP1, LNPEP, LNX2, LOC441493, LOC645967, LONP1, LONP2, LPAR5, LPIN3, LPXN, LRBA, LRCH4, LRIG2, LRP1,
LRP10, LRP3, LRP6, LRPPRC, LRR1, LRRC1, LRRC14, LRRC28, LRRC40, LRRC41, LRRC45, LRRC46, LRRC47, LRRC58, LRRC8A, LRRC8B, LRTOMT, LSG1, LSM1, LSM14A, LSM4, LSM5, LSR, LTA4H, LTAP1,
LTB4R2, LTBP1, LTBR, LTN1, LTV1, LUC7L, LUC7L2, LYAR, LYPD5, LYPLA2, LYPLAL1, LYRM1, LYRM2, LYRM4, LYRM7, LYSMD1, LYSMD3, LYSMD4, LZIC, LZTFL1, LZTS3, MACC1, MACO1, MAD2L1, MAD2L1BP,
MADD, MAF1, MAGOH, MAGOHB, MAIP1, MALSU1, MAML1, MAML3, MAMSTR, MAN1B1, MAN2A1, MANBAL, MANF, MAP1A, MAP2K1, MAP2K3, MAP2K7, MAP3K11, MAP3K12, MAP3K13, MAP3K5, MAP3K7, MAP3K8, MAP4K1, MAP4K3,
MAPDA, MAPK7, MAPK9, MAPKAPK5, MAPKBP1, MAPT, MARCHF5, MARCHF7, MARCHF9, MARCOL, MARF1, MARK2, MARS1, MASP2, MASTL, MAT2A, MATCAP2, MATN1, MAU2, MAX, MAZ, MBD1, MBD4, MBD5, MBD6,
MBLAC1, MBOAT2, MBTD1, MBTPS2, MCCC1, MCCC2, MCF2L, MCFD2, MCM10, MCM3, MCM3AP, MCM5, MCM7, MCM8, MCM9, MCMBP, MCOLN1, MCRIP2, MCRS1, MCTS1, MDC1, MDH1, MDH1B, MDH2, MDM2,
MDM4, ME3, MEA1, MED1, MED11, MED15, MED18, MED21, MED22, MED23, MED24, MED26, MED31, MED4, MED6, MED8, MEGF8, MEIS1, MEMO1, MEN1, MEPCE, MESD, MET, METAP2, METTL1,
METTL13, METTL14, METTL15, METTL16, METTL17, METTL18, METTL21A, METTL23, METTL25, METTL25B, METTL26, METTL2A, METTL2B, METTL3, METTL4, METTL8, MFAP1, MFAP3, MFAP3L, MFF, MFN1, MFN2, MFSD1, MFSD11, MFSD12,
MFSD6, MGAT1, MGAT2, MGAT4B, MGAT5, MGME1, MGRN1, MGST1, MIA2, MIA3, MIB1, MICAL3, MICOS10, MICOS10-NBL1, MICOS13, MICU1, MICU2, MIEF1, MIEF2, MIGA1, MIGA2, MIMS1, MINDY1, MINDY2, MIPEP,
MIS18BP1, MISFA, MISP, MITD1, MKKS, MKNK1, MKRN1, MKRN2, MKS1, MLEC, MLF2, MLKL, MLLT10, MLLT3, MMACHC, MMP15, MMS22L, MMUT, MNAT1, MNS1, MNT, MNX1, MOB4, MOCS3, MOGAT3,
MON1B, MORC2, MORF4L1, MORF4L2, MORN2, MOV10, MPC1, MPC2, MPDU1, MPHOSPH8, MPHOSPH9, MPI, MPIG6B, MPLKIP, MPND, MPV17, MPV17L2, MPZL3, MRE11, MRFAP1L1, MRM3, MRNIP, MROH8, MRPL1, MRPL10,
MRPL11, MRPL12, MRPL13, MRPL16, MRPL18, MRPL19, MRPL2, MRPL20, MRPL22, MRPL24, MRPL27, MRPL3, MRPL30, MRPL32, MRPL33, MRPL37, MRPL38, MRPL39, MRPL4, MRPL42, MRPL44, MRPL45, MRPL46, MRPL47, MRPL48,
MRPL49, MRPL50, MRPL53, MRPL54, MRPL55, MRPL9, MRPS10, MRPS11, MRPS12, MRPS14, MRPS16, MRPS17, MRPS18A, MRPS18B, MRPS18C, MRPS24, MRPS25, MRPS27, MRPS28, MRPS30, MRPS31, MRPS33, MRPS35, MRPS7, MRRF,
MRS2, MRTFA, MRTO4, MSANTD2, MSANTD4, MSH2, MSH5, MSI2, MSL2, MST1, MT1X, MTBP, MTERF1, MTERF3, MTF1, MTF2, MTFR1L, MTFR2, MTHFD1, MTHFD2L, MTHFR, MTHFS, MTIF2, MTIF3, MTMR14,
MTMR9, MTO1, MTOR, MTPN, MTR, MTRES1, MTRF1, MTRFR, MTRNR2L8, MTRR, MTTP, MTX1, MUL1, MUS81, MVB12A, MVK, MVP, MXD3, MXI1, MYBPC1, MYC, MYCL, MYDGF, MYG1, MYL12A,
MYL12B, MYL6, MYL6B, MYO15B, MYO19, MYO1E, MYOF, MZT1, MZT2A, MZT2B, N4BP1, N4BP2, N4BP2L2, NAA20, NAA25, NAA30, NAA80, NAALADL2, NABP2, NACA, NADK, NADK2, NAF1, NAGA, NAGK

Transcription factor: ZNF280D (zinc finger protein 280D)
